Organism: Homo sapiens
Source: ChEA3, Enrichr query co-occurrence library
Content: the 300 genes that most often appear with the factor in gene lists submitted for enrichment analysis

Co-occurring genes (295):
EGR1, KLF4, DLEC1, ITM2C, BHLHE40, TGFBI, HOOK2, VCAN, CXCR4, FOS, SLC15A3, CYP1B1, PXDN, UTF1, SOX17, HCK, ADM, L1TD1, MMP25, SLC2A3, NLRP12, PTP4A3, HLX, IFITM1, OTX2,
IRF8, BCL11A, POU5F1, SPI1, AURKB, CSF1R, CXCL10, RASGRP2, ITGAX, DDIT4, FES, ALOX5, CPVL, LIN28A, NANOG, PLXDC2, TXNIP, PLBD1, FGR, ZFP42, SPIB, CEBPA, DPYSL2, TNFRSF1B, ALPL,
EOMES, HHEX, CEBPB, IGSF21, GATA4, ITGB2, MS4A6A, CDA, PRDM1, COLEC11, THBS1, ANPEP, HOOK3, HOXB2, CEBPD, KCNQ1, RGS18, BMP7, THBD, CHST15, APOC1, SLC16A3, FCGR2A, GBX2, RPRM,
DYSF, ITGAM, ST14, SGK1, GAL, KDR, CYP2S1, IFITM3, FOXC1, PLAU, EMILIN2, NRG1, BST2, GAS7, LRRC32, SMIM29, CFD, LRRC25, NFATC1, RUNX3, CYP26A1, MAFB, OLFML3, PTAFR, LSP1,
TNNT1, CRISPLD2, MATK, TNFRSF8, HERC5, PLAUR, ETV4, STAB1, SHISA2, MAP4K1, ZIC3, COL9A3, SULF2, LINGO1, FZD2, MELTF, FOXD3, ACTA1, MRTFA, CPA4, CD163, GNG4, CD1D, SOX2, CACNA1A,
CACNA2D3, RUNX1, CD86, LGALSL, DHX15, MEGF6, HOXA5, FGFR1, RBM47, CXXC1, KREMEN2, NR5A2, CD52, CREB5, CCL2, ZIC2, CXCL8, NCF2, SYT6, CXCL12, APOE, KLF2, HEY2, RNASE6, GFI1,
PPP1R14A, SECTM1, TP73, MT1G, IDO1, IFI30, FOXQ1, CD93, MMP9, MT1H, EFNA2, RGS2, LCK, COL23A1, CAVIN1, IRF4, BASP1, AIF1, CD14, PRDM16, EBF3, HAND1, RAB37, LGALS1, LHFPL3,
MSX1, HTRA1, ASCL2, TRIM71, CSTB, TYMP, FOXF1, EEF1A2, S100A9, FGD5, CLEC7A, RASGRP4, LGALS12, EGR2, NELL2, MEIS1, KCNK12, LY86, TESC, IRF5, LILRB2, LMO2, AXL, ADAM8, FOXC2,
FBP1, NFE2, BCL6, RAB31, SIGLEC10, TIMP2, GATA3, CA2, ICAM1, TIMP1, SLC16A10, MYB, KCNK13, KLF6, HHAT, GATA5, LPAR1, GFPT2, ATP1B2, MYO1F, SP5, JUN, FLT1, PPARG, GAS6,
MYCN, PLPPR3, PRDM14, SLC11A1, KIF1A, RCN3, CDKN1C, HMOX1, MX1, MS4A4A, LEFTY2, LHX6, TINAGL1, SLC6A2, CRABP1, CCR1, SPARC, FOSL1, MT1F, FCER1G, HOOK1, CD36, RARRES2, EMX1, FOSB,
GPC4, ASGR1, FOXH1, PRPH, SERPINA1, ISG15, POLR1G, TBX2, TOX4, TFCP2L1, SIGLEC9, CHST8, NRXN2, LMX1B, WT1, IL1B, SALL4, S100A4, IL6, CD33, DLK1, EGR3, PAX5, ABCA1, DPYSL4,
PKN1, ZFHX3, TRPM2, CKB, KIF26A, EPB41L3, MNDA, SFRP2, LEF1, SLC37A2, PMEL, HFE, RNASE1, TNFRSF12A, ADAMTSL4, TLR2, S100A8, FAM20C, DUSP6, FLRT2

Transcription factor: VENTX (VENT homeobox)
